# CAPN7

Organism: Homo sapiens
Source: miEAA, NPInter precursor

microRNAs (6):
- hsa-mir-196a-2
- hsa-mir-222
- hsa-mir-206
- hsa-mir-194-2
- hsa-mir-137
- hsa-mir-29c
